# GO0045717 negative regulation of fatty acid biosynthetic process

Organism: Rattus norvegicus
Source: miEAA, miRWalk GO mature

microRNAs (3):
rno-miR-29c-3p rno-miR-29a-3p rno-miR-29b-3p
